# positive regulation of brown fat cell differentiation

Organism: Bos taurus
Source: Gene Ontology annotations
Aspect: biological process
Evidence codes: IBA biological aspect of ancestor; IEA electronic annotation; ISS sequence or structural similarity

Any process that increases the rate, frequency, or extent of brown fat cell differentiation. Brown fat cell differentiation is the process in which a relatively unspecialized cell acquires specialized features of a brown adipocyte, an animal connective tissue cell involved in adaptive thermogenesis. Brown adipocytes contain multiple small droplets of triglycerides and a high number of mitochondria.

Genes annotated directly (4):
- NAPEPLD (N-acyl phosphatidylethanolamine phospholipase D): involved in, IEA; ISS
- METRNL (meteorin like, glial cell differentiation regulator): involved in, IBA
- TFE3 (transcription factor binding to IGHM enhancer 3): involved in, ISS
- PIM1 (Pim-1 proto-oncogene, serine/threonine kinase): involved in, ISS

Genes annotated directly: involved in, IEA (7):
- A0AAA9SF07
- BMP7 (bone morphogenetic protein 7)
- CBX4 (chromobox 4)
- PTGS2 (prostaglandin-endoperoxide synthase 2)
- RREB1 (ras responsive element binding protein 1)
- SIX1 (SIX homeobox 1)
- VSTM2A (V-set and transmembrane domain containing 2A)

Identifier: GO:0090336
Parent terms: is a positive regulation of fat cell differentiation; is a regulation of brown fat cell differentiation
Regulates: positively regulates brown fat cell differentiation
